# flagellated sperm motility

Organism: Gallus gallus
Source: Gene Ontology annotations
Aspect: biological process
Evidence codes: IBA biological aspect of ancestor; IEA electronic annotation; ISS sequence or structural similarity

The directed, self-propelled movement of a cilium (aka flagellum) that contributes to the movement of a flagellated sperm.

Genes annotated directly (1):
- CFAP65 (cilia and flagella associated protein 65): involved in, IEA; ISS

Genes annotated directly: involved in, IEA (31):
ADCY3, ATP2B4, CEP78, CFAP107, CFAP161, CFAP43, CFAP44, CFAP45, CFAP58, CFAP68, CFAP77, CIMIP2C, DDO, DDX4, DUSP3, EFHC2, ENKUR, LRRC23, LRRC6, MAFIP, MNS1, NME7, PIERCE1, RIBC2, SPACA9,
SPMIP6, TCTE1, TEKT2, TEKT5, TENT5C, ZMYND12

Genes annotated directly: involved in, IBA; IEA (5):
- EFHB (EF-hand domain family member B)
- PIH1D3 (PIH1 domain containing 3)
- IQUB (IQ motif and ubiquitin domain containing)
- DRC7 (dynein regulatory complex subunit 7)
- GAS8 (growth arrest specific 8)

Genes annotated directly: involved in, IBA (4):
DNAAF5 DNAH1 LZTFL1 SPAG8

Further genes annotated to more specific terms (22):
- DNAH3 (dynein axonemal heavy chain 3)
- CFAP54 (cilia and flagella associated protein 54)
- TTLL1 (tubulin tyrosine ligase like 1)
- TTC12 (tetratricopeptide repeat domain 12)
- CFAP97D1 (CFAP97 domain containing 1)
- LRRC46 (leucine rich repeat containing 46)
- IFT81 (intraflagellar transport 81)
- TPGS1 (tubulin polyglutamylase complex subunit 1)
- C1HXORF59 (chromosome 1 open reading frame, human CXORF59)
- CCDC146 (coiled-coil domain containing 146)
- DNAH12 (dynein, axonemal, heavy chain 12)
- CEP131 (centrosomal protein 131)
- TTLL5 (tubulin tyrosine ligase like 5)
- CFAP61 (cilia and flagella associated protein 61)
- MEIG1 (meiosis/spermiogenesis associated 1)
- IQCG (IQ motif containing G)
- DNALI1 (dynein axonemal light intermediate chain 1)
- ARMC2 (armadillo repeat containing 2)
- DZIP1 (DAZ interacting zinc finger protein 1)
- SPEF2 (sperm flagellar 2)
- CFAP20 (cilia and flagella associated protein 20)
- CFAP206 (cilia and flagella associated protein 206)

Identifier: GO:0030317
Synonyms: flagellated sperm movement; sperm flagellum movement; sperm flagellum movement involved in flagellated sperm motility; sperm flagellum movement involved in flagellated sperm movement
Parent terms: is a cilium-dependent cell motility; is a cilium movement involved in cell motility; is a sperm motility
Child terms with annotated genes: sperm flagellum assembly (30)
